GO term: lateral loop
Species: Rattus norvegicus
Database: Gene Ontology annotations
Description: Non-compact myelin located adjacent to the nodes of Ranvier in a myelin segment. These non-compact regions include cytoplasm from the cell responsible for synthesizing the myelin. Lateral loops are found in the paranodal region adjacent to the nodes of Ranvier, while Schmidt-Lantermann clefts are analogous structures found within the compact myelin internode.
Identifier: GO:0043219
Parent terms: is a cellular anatomical structure; part of myelin sheath
Aspect: cellular component
Evidence codes: IDA direct assay; IEA electronic annotation; ISO sequence orthology

Genes annotated directly (3):
- Erbb2 (erb-b2 receptor tyrosine kinase 2): located in, IDA PMID:15800203
- Pals1 (protein associated with LIN7 1, MAGUK p55 family member): located in, IEA; ISO
- Sirt2 (sirtuin 2): located in, IDA PMID:21949390

Genes annotated directly: located in, ISO (4):
- Pard3 (par-3 family cell polarity regulator)
- Cdh1 (cadherin 1)
- Stx4 (syntaxin 4)
- Dlg1 (discs large MAGUK scaffold protein 1)
